Organism: Homo sapiens
Source: DisGeNET, all sources
Class: Disease or Syndrome

Score 0.3 or more (1):
KRT6C

Score 0.1 to 0.3 (78):
TBC1D24, FOXN1, COL7A1, HOXC13, KRT16, ATP6V1B2, DSP, KRT6B, KRT17, UBE2A, USB1, ABCA1, CD28, CD151, CTSC, COL17A1, CTLA4, DKC1, ERCC2, EVC, FLNA, GJB2, GSN, ITGA6, ITGA3,
ITGB4, JUP, KRT1, KRT5, KRT6A, KRT14, KRT81, KRT83, KRT85, KRT86, LAMA3, LAMB3, LAMC2, LORICRIN, MMP1, NFKB2, NTRK1, PARN, PLEC, TERC, TERT, TGM1, TNFRSF1B, IKBKG, TP63,
RECQL4, MFN2, PQBP1, ZMPSTE24, GJB6, SASH1, TINF2, FOXP3, ATL1, MBTPS2, POMP, RTEL1, WRAP53, NOP10, NHP2, KIF15, TTC7A, PORCN, ACD, GRHL2, CTC1, KDF1, AP1S3, EVC2, DNAJC21,
TRPV3, RSPO1, STING1

Score below 0.1, mostly text-mined (2):
PKP1, TRPS1

Disease: Dystrophia unguium
UMLS: C0221260
